Organism: Homo sapiens
Source: CellMarker 2.0
Tissue: Skin
Condition: Squamous Cell Carcinoma

Marker genes (3):
- DCT (dopachrome tautomerase): experiment (PMID 32579974)
- MLANA (melan-A): experiment (PMID 32579974)
- PMEL (premelanosome protein): experiment (PMID 32579974)

Cell type: Melanocyte, Skin, Squamous Cell Carcinoma
Cell Ontology: CL:0000148
Papers: Multimodal Analysis of Composition and Spatial Architecture in Human Squamous Cell Carcinoma. Cell 2020 (PMID 32579974)
